hsa-miR-4477b
Homo sapiens, DIANA-TarBase v9

Targets supported by HITS-CLIP (6):
CAB39, YTHDF1, DCX, GNE, NDRG1, IGF1R
